Organism: Macaca mulatta
Source: Gene Ontology annotations
Aspect: molecular function
Further genes annotated only to more specific terms: 917
Evidence codes: IBA biological aspect of ancestor; IEA electronic annotation

Genes annotated directly (6):
- AKAP9 (A-kinase anchoring protein 9): enables, IEA; IBA
- ECPAS: enables, IEA; IBA
- ECSIT (ECSIT signaling integrator): enables, IEA; IBA
- LAMTOR1: contributes to, IBA
- LAMTOR2: enables, IEA | contributes to, IEA
- LAMTOR3: contributes to, IBA; IEA

Genes annotated directly: enables, IEA (76):
AKAP13, ALDOB, AR, ARRB2, BCL2, BECN1, CAPN3, CHCHD3, CIDEB, DHX16, DLG1, DZIP1, EGFLAM, GCN1, GIGYF2, IPPK, IQGAP1, IRAK2, ISCU, ITSN1, KISS1R, LETMD1, LOX, MAPKAP1, MAVS,
MPP7, MTMR3, MTMR4, MYD88, NHERF1, NHERF2, NLRP4, NMI, NPM1, NUBP1, OFD1, OTUD4, PAQR4, PCNT, PGLYRP1, PKP2, PLCB3, PML, PPP1R15A, PPP1R15B, PPP1R3C, PRNP, PSEN1, PSMG3, PTPN11,
RAB11FIP3, RICTOR, RRAGC, RRAGD, SARS1, SASH1, SAV1, SMARCD1, SPPL2C, TAB1, TAB2, TAB3, TANK, TAPBP, TBC1D31, TELO2, TICAM1, TIRAP, TOLLIP, TPX2, TRADD, TRAF3IP3, TRIM14, USP18, VPS39,
ZMYND10

Genes annotated directly: enables, IBA (67):
A0A1D5QG97, A0A1D5QZW7, A0A5F7ZC55, A0A5F8AF03, AKAP5, ANAPC1, APBB2, APBB3, ARRDC2, ARRDC3, ARRDC5, AXIN2, CACYBP, CAV1, CLEC18A, CRISP1, CRISPLD1, CRISPLD2, CYREN, DEUP1, DISC1, DLGAP1, DLGAP2, DLGAP3, DLGAP4,
DMD, DRAXIN, DRP2, DTNA, DTNB, DYTN, F7EHY7, FIS1, GLIPR1L1, GLIPR1L2, GLIPR2, IFI27L1, IFI27L2, IFI6, LOC100427418, LOC706747, MLPH, MYRIP, PALM2AKAP2, PCM1, PI15, PI16, PSMG2, R3HDML, RB1CC1,
SEM1, SEPTIN10, SEPTIN12, SEPTIN14, SEPTIN3, SEPTIN4, SEPTIN5, SEPTIN7, SEPTIN8, SEPTIN9, SGTA, SGTB, STRA6, TBC1D10B, TBCC, TXNIP, UTRN

Genes annotated directly: enables, IBA; IEA (21):
- AXIN1 (axin 1)
- NELFA (negative elongation factor complex member A)
- WWC2 (WW and C2 domain containing 2)
- SCIMP
- CAV3 (caveolin 3)
- WWC3 (WWC family member 3)
- CAV2 (caveolin 2)
- REV1 (REV1 DNA directed polymerase)
- BLOC1S6 (biogenesis of lysosomal organelles complex 1 subunit 6)
- WWC1 (WW and C2 domain containing 1)
- IFI27 (interferon alpha inducible protein 27)
- ARRB1 (arrestin beta 1)
- CNOT1 (CCR4-NOT transcription complex subunit 1)
- EMILIN1 (elastin microfibril interfacer 1)
- PCLAF (PCNA clamp associated factor)
- PSMG1 (proteasome assembly chaperone 1)
- PAXX (PAXX non-homologous end joining factor)
- BBLN (bublin coiled coil protein)
- APBB1 (amyloid beta precursor protein binding family B member 1)
- CEP63 (centrosomal protein 63)
- AFAP1 (actin filament associated protein 1)

Genes annotated directly: contributes to, IEA (5):
LAMTOR4, VPS16, VPS18, VPS33A, VPS41

GO term: molecular adaptor activity
The binding activity of a molecule that brings together two or more molecules through a selective, non-covalent, often stoichiometric interaction, permitting those molecules to function in a coordinated way.
Identifier: GO:0060090
Synonyms: binding, bridging
Parent terms: is a molecular_function
Child terms with annotated genes: protein-macromolecule adaptor activity (943); DNA-DNA tethering activity (5); membrane-membrane adaptor activity (11)
